# Adenylyltransferases (ADTF)

Organism: Drosophila melanogaster
Source: FlyBase gene groups

Poly(a) polymerases (PAPS) (7):
Gld2, Trf4-1, Trf4-2, CG46385, hrg, wisp, MTPAP

Unclassified adenylyltransferases (ADTF-U) (8):
Ppat-Dpck Flad1 Uba4 Fic Flad2 cin Papss Nmnat

Identifier: FBgg0001244
Parent terms: subgroup of Nucleotidyltransferases (NUTF)
Child terms with annotated genes: Poly(a) polymerases (PAPS) (7); Unclassified adenylyltransferases (ADTF-U) (8)
